GO0018149 peptide cross linking
Homo sapiens, miEAA, miRWalk GO mature

microRNAs (31):
- hsa-let-7a-5p
- hsa-let-7b-5p
- hsa-let-7d-5p
- hsa-let-7e-5p
- hsa-miR-1-3p
- hsa-miR-124-3p
- hsa-miR-132-3p
- hsa-miR-148b-3p
- hsa-miR-155-5p
- hsa-miR-16-5p
- hsa-miR-17-5p
- hsa-miR-186-5p
- hsa-miR-18a-5p
- hsa-miR-196a-5p
- hsa-miR-19a-3p
- hsa-miR-200b-3p
- hsa-miR-200c-3p
- hsa-miR-20a-5p
- hsa-miR-26b-5p
- hsa-miR-29a-3p
- hsa-miR-29b-3p
- hsa-miR-29c-3p
- hsa-miR-30a-3p
- hsa-miR-30a-5p
- hsa-miR-335-5p
- hsa-miR-34a-5p
- hsa-miR-455-3p
- hsa-miR-615-3p
- hsa-miR-9-5p
- hsa-miR-92a-3p
- hsa-miR-98-5p
